Organism: Schizosaccharomyces pombe
Source: Gene Ontology annotations
Aspect: molecular function
Evidence codes: IBA biological aspect of ancestor; IEA electronic annotation

Genes annotated directly (4):
- rbx1 (SCF ubiquitin ligase complex subunit Rbx1): enables, IBA
- dcn1 (neddylation protein Dcn1): enables, IBA
- skp1 (SCF ubiquitin ligase complex subunit Skp1): enables, IBA
- apc11 (anaphase-promoting complex ubiquitin -protein ligase E3 subunit Apc11): enables, IEA; IBA

GO term: cullin family protein binding
Binding to a member of the cullin family, hydrophobic proteins that act as scaffolds for ubiquitin ligases (E3).
Identifier: GO:0097602
Parent terms: is a protein binding
